Gene list: Alpha9 beta1 integrin signaling events
Species: Homo sapiens
Database: Harmonizome dataset PID Pathways
Link: http://public.ndexbio.org/#/network/0f5519cf-6188-11e5-8ac5-06603eb7f303
Set type: pathway
Association: protein-pathway associations from curated pathways
Measurement: association by literature curation

Genes (25):
ADAM12, ADAM15, ADAM2, ADAM8, BCAR1, CSF2, CSF2RA, F13A1, FN1, ITGA9, ITGB1, KCNJ15, NOS2, PAOX, PXN, RAC1, SAT1, SPP1, SRC, TGM2, TNC, VCAM1, VEGFA, VEGFC, VEGFD
